# autoinflammation, antibody deficiency, and immune dysregulation syndrome

Organism: Rattus norvegicus
Source: Alliance of Genome Resources disease annotations
Evidence codes: IEA electronic annotation

An autoimmune disease characterized by recurrent blistering skin lesions with a dense inflammatory infiltrate and variable involvement of other tissues, including joints, the eye, and the gastrointestinal tract that has material basis in heterozygous mutation in the PLCG2 gene on chromosome 16q23.

Associated genes (1):
- Plcg2 (phospholipase C, gamma 2): implicated via orthology, IEA based on PLCG2 (Hsa)

Identifier: DOID:0070615
Synonyms: APLAID; autoinflammation and PLCG2-associated antibody deficiency and immune dysregulation; AUTOINFLAMMATION, ANTIBODY DEFICIENCY, AND IMMUNE DYSREGULATION; autoinflammation, antibody deficiency, and immune dysregulation, PLCG2-associated; AUTOINFLAMMATION-PLCG2-ASSOCIATED ANTIBODY DEFICIENCY-IMMUNE DYSREGULATION
Parent terms: is a autosomal dominant disease; is a primary immunodeficiency disease; is a Hereditary Autoinflammatory Diseases
